LINC01890
Homo sapiens, Enrichr library lncHUB lncRNA Co-Expression

Set type: genes whose expression correlates most with the named gene across public RNA-seq samples
Resource: https://amp.pharm.mssm.edu/lnchub/

Genes (100):
- LRRC37A2 (leucine rich repeat containing 37 member A2)
- WDFY2 (WD repeat and FYVE domain containing 2)
- TSSK3 (testis specific serine kinase 3)
- NPIPB5 (nuclear pore complex interacting protein family member B5)
- USP15 (ubiquitin specific peptidase 15)
- PIK3R6 (phosphoinositide-3-kinase regulatory subunit 6)
- RASGRP4 (RAS guanyl releasing protein 4)
- PIK3CG (phosphatidylinositol-4,5-bisphosphate 3-kinase catalytic subunit gamma)
- GAB3 (GRB2 associated binding protein 3)
- CLEC12A (C-type lectin domain family 12 member A)
- EBLN2 (endogenous Bornavirus like nucleoprotein 2)
- PRSS57 (serine protease 57)
- ARRDC5 (arrestin domain containing 5)
- P2RX1 (purinergic receptor P2X 1)
- TMEM71 (transmembrane protein 71)
- ATP8B4 (ATPase phospholipid transporting 8B4 (putative))
- IRAK3 (interleukin 1 receptor associated kinase 3)
- TSPAN32 (tetraspanin 32)
- FMNL1 (formin like 1)
- RPA4 (replication protein A4)
- S100Z (S100 calcium binding protein Z)
- CFP (complement factor properdin)
- SPDYE6 (speedy/RINGO cell cycle regulator family member E6)
- HSH2D (hematopoietic SH2 domain containing)
- RNF24 (ring finger protein 24)
- DENND3 (DENN domain containing 3)
- EVI2B (ecotropic viral integration site 2B)
- CCNL1 (cyclin L1)
- P2RY8 (P2Y receptor family member 8)
- MACROH2A1 (macroH2A.1 histone)
- GAPT (GRB2 binding adaptor protein, transmembrane)
- ARID1B (AT-rich interaction domain 1B)
- ATG16L2 (autophagy related 16 like 2)
- NUTM2G (NUT family member 2G)
- RNASE2 (ribonuclease A family member 2)
- TAS2R41 (taste 2 receptor member 41)
- NAIP (NLR family apoptosis inhibitory protein)
- RFX8 (regulatory factor X8)
- TAS2R60 (taste 2 receptor member 60)
- IL17RA (interleukin 17 receptor A)
- RASGRP2 (RAS guanyl releasing protein 2)
- PAN3 (poly(A) specific ribonuclease subunit PAN3)
- TTC24 (tetratricopeptide repeat domain 24)
- PRAM1 (PML-RARA regulated adaptor molecule 1)
- FLT3 (fms related receptor tyrosine kinase 3)
- AGO4 (argonaute RISC component 4)
- CD33 (CD33 molecule)
- BIN2 (bridging integrator 2)
- NPIPB8 (nuclear pore complex interacting protein family member B8)
- MYO1F (myosin IF)
- ADGRE2 (adhesion G protein-coupled receptor E2)
- ARL17A (ARF like GTPase 17A)
- AKNA (AT-hook transcription factor)
- LAIR1 (leukocyte associated immunoglobulin like receptor 1)
- MNDA (myeloid cell nuclear differentiation antigen)
- SPDYE21 (speedy/RINGO cell cycle regulator family member E21)
- CNTRL (centriolin)
- TEX52 (testis expressed 52)
- CSF3R (colony stimulating factor 3 receptor)
- NPIPB9 (nuclear pore complex interacting protein family member B9)
- RAB37 (RAB37, member RAS oncogene family)
- PARVG (parvin gamma)
- MPO (myeloperoxidase)
- DOCK8 (dedicator of cytokinesis 8)
- DOCK2 (dedicator of cytokinesis 2)
- C16orf54 (chromosome 16 open reading frame 54)
- DNAH1 (dynein axonemal heavy chain 1)
- SLC22A16 (solute carrier family 22 member 16)
- ARMH1 (armadillo like helical domain containing 1)
- C11orf21 (chromosome 11 open reading frame 21)
- SPN (sialophorin)
- CCDC200 (coiled-coil domain containing 200)
- BTBD18 (BTB domain containing 18)
- PLEK (pleckstrin)
- MIS18BP1 (MIS18 binding protein 1)
- LINGO3 (leucine rich repeat and Ig domain containing 3)
- NFE2 (nuclear factor, erythroid 2)
- INPP5D (inositol polyphosphate-5-phosphatase D)
- CIMAP1A (ciliary microtubule associated protein 1A)
- LYL1 (LYL1 basic helix-loop-helix family member)
- NPIPB6 (nuclear pore complex interacting protein family member B6)
- ITGA4 (integrin subunit alpha 4)
- PLCB2 (phospholipase C beta 2)
- SIRPB2 (signal regulatory protein beta 2)
- RAB44 (RAB44, member RAS oncogene family)
- DPEP2 (dipeptidase 2)
- PLPPR3 (phospholipid phosphatase related 3)
- NLRP3 (NLR family pyrin domain containing 3)
- IKZF1 (IKAROS family zinc finger 1)
- RUNX1 (RUNX family transcription factor 1)
- NCKAP1L (NCK associated protein 1 like)
- KMT2D (lysine methyltransferase 2D)
- SYNE3 (spectrin repeat containing nuclear envelope family member 3)
- VSTM1 (V-set and transmembrane domain containing 1)
- PEAK3 (PEAK family member 3)
- TEC (tec protein tyrosine kinase)
- TSSK4 (testis specific serine kinase 4)
- RGS18 (regulator of G protein signaling 18)
- LRRC37A (leucine rich repeat containing 37A)
- SPMIP3 (sperm microtubule inner protein 3)
